ATP8B3 (Homo sapiens): relations recorded in MSigDB transcription factor motif sets

ATP8B3 has its expression controlled by NF1; SP1; ZEB1.